Organism: Homo sapiens
Source: miEAA, miRPathDB Reactome mature

microRNAs (2):
hsa-miR-1471 hsa-miR-335-5p

microRNA set: GPCR ligand binding
